# mesonephric duct development

Organism: Homo sapiens
Source: miEAA, miRPathDB GO Biological process mature

microRNAs (2):
hsa-miR-200c-3p hsa-miR-451a
